Drugs and their targets in the Therapeutic Target Database (DSigDB)
Organism: Homo sapiens

3-(4-methyl-3,4-dihydronaphthalen-2-yl)pyridine: inhibitor of CYP11B1
(3-Pyridylmethylene)indane 25b: inhibitor of CYP11B1
Imidazolylmethyleneindane 9a: inhibitor of CYP11B1
CHEMBL598810: inhibitor of CYP11B1
1H-Imidazole, 1-(3-methoxy-2-naphthalenyl)-: inhibitor of CYP11B1
CHEMBL53248: inhibitor of CYP11B1
CHEMBL54171: inhibitor of CYP11B1
CHEMBL607862: inhibitor of CYP11B1
3-(3-methyl-3,4-dihydronaphthalen-2-yl)pyridine: inhibitor of CYP11B1
SureCN4226031: inhibitor of CYP11B1
CHEMBL599601: inhibitor of CYP11B1
CHEMBL448743: inhibitor of CYP11B1
3-(1h-imidazol-1-ylmethyl)-2-(propan-2-yl)-1h-indole: inhibitor of CYP11B1
SureCN4224793: inhibitor of CYP11B1
CHEMBL597578: inhibitor of CYP11B1
CHEMBL608140: inhibitor of CYP11B1
CHEMBL55746: inhibitor of CYP11B1
SureCN4220962: inhibitor of CYP11B1
CHEMBL55488: inhibitor of CYP11B1
(3-Pyridylmethylene)indane 11b: inhibitor of CYP11B1
1-(3-Bromobenzyl)-1H-imidazole: inhibitor of CYP11B1
CHEMBL597101: inhibitor of CYP11B1
3-(3,4-dihydronaphthalen-2-yl)pyridine: inhibitor of CYP11B1
CHEMBL608437: inhibitor of CYP11B1
1-Benzylimidazole: inhibitor of CYP11B1
metyrapone: inhibitor of CYP11B1; drug s of CYP11B1
CHEMBL599223: inhibitor of CYP11B1
CHEMBL62811: inhibitor of CYP11B1
1-(6-methoxynaphthalen-2-yl)imidazole: inhibitor of CYP11B1
CHEMBL598390: inhibitor of CYP11B1
CHEMBL462092: inhibitor of CYP11B1
SureCN4231363: inhibitor of CYP11B1
CHEMBL611680: inhibitor of CYP11B1
AGN-PC-0BTYCD: inhibitor of CYP11B1
T6387866: inhibitor of CYP11B1
1-benzyl-5-phenyl-1H-imidazole: inhibitor of CYP11B1
[3-(1H-Imidazol-1-ylmethyl)phenyl]methanol: inhibitor of CYP11B1
Metyrapol: inhibitor of CYP11B1
3-phenanthren-9-ylpyridine: inhibitor of CYP11B1
CHEMBL55678: inhibitor of CYP11B1
